phosphatidylinositol-mediated signaling
Schizosaccharomyces pombe, Gene Ontology annotations

The series of molecular signals in which a cell uses a phosphatidylinositol-mediated signaling to convert a signal into a response. Phosphatidylinositols include phosphatidylinositol (PtdIns) and its phosphorylated derivatives.

Identifier: GO:0048015
Synonyms: phosphatidylinositol-mediated signal transduction; phosphatidylinositol-mediated signalling; phosphoinositide-mediated signaling; phosphoinositide-mediated signalling
Parent terms: is a intracellular signal transduction
Aspect: biological process
Evidence codes: IBA biological aspect of ancestor; IC inferred by curator

Genes annotated directly (1):
- pld1 (phospholipase D Pld1): involved in, IC PMID:20579106

Genes annotated directly: involved in, IBA (4):
pik1 pik3 plc1 stt4
